ZNF688 (zinc finger protein 688)
Homo sapiens, ChEA3 tissue library, upper GI

Content: genes co-expressed with the factor in samples of this tissue

Co-expressed genes (300):
SPATA17 PCDHB1 ZNF268 SYT14 MYOG ZNF26 ZNF280B MIA2 SLC2A4 AC006509.7 TRABD2A RIC8B FADS3 SCIN SLC3A1 RP11-93O17.2 ATAD3C DCD ZNF397 SHOX OSBPL6 SRGAP1 TRIM41 PRRG3 PCNX2
ME2 SCYL3 RP11-354K4.1 NR6A1 MSR1 PPARA PLD5 SDC3 GRIN2A SPATA4 TPH1 CDIN1 CACNA1A RP11-290O12.1 NTNG1 GPM6A PCDHGA10 LCMT2 MIXL1 PLEKHA3 WIPF3 PPM1N SLC13A5 SLC60A2P1 ARHGEF26
TTC39C ARID3A GCNT4 RP11-484L7.1 SLX4IP RIT1 RP11-179A10.2 APOOL RP11-694O4.1 AVL9 CCNI2 ZNF70 PGBD4 HEPACAM SLC30A7 ADAM17 RP11-229P13.2 RP11-617J18.1 GTF2IP13 USP8 SIX3 ZNHIT1 GBP1P1 BICC1 OR9Q1
RP5-994D16.11 ZBTB20 NABP1 TTC19 PLCE1 RP11-628J14.1 PRCP SINHCAFP3 PARD6B RBM22P2 UBE2W KCNJ3 SULT1A1 GABBR2 FGF8 CTD-2299E8.1 RP11-154D6.2 MMAB KAT7 RP11-38O23.4 PTEN CTD-2062F14.2 MACC1 PLA2G4C WDR43
HMGN1P14 RP5-928E24.4 RPSAP48 USF1 TMEM106B NPM1P40 RP11-325O24.5 RIC3 CARD8 SENP5 EYA1 MIMS1 CPEB1 COX7B BMPR1B GIGYF1 KLLN RDH11 FAM107A NMD3 L2HGDH UBXN6 GSTM3 AC008810.1 AL135745.1
AC000367.1 CADPS MIX23 ZNF426 SLITRK2 RNASEH2B IREB2 RP11-480O10.2 UGT2B11 MAFF KLHL34 ZNF414 TNRC6B HS3ST1 ADH6 CDH6 RP11-24B13.2 TTC39B GJD2 LRTM1 CHMP3 TMTC3 CA14 CAMK2B YIPF4
MINAR2 RPGRIP1 RAPGEF4 CRB1 TIMM50 MTHFD2P1 BTN3A2 NOG CHST12 APOBEC3D HNRNPA1P54 ZNF557 ZNF302 LMOD3 FGF12 GPR35 EEF1A1P31 SRSF6 ZNF83 HTATSF1P1 ANKRD1 MTO1 RP11-217O12.1 BAP1 FBXL18
DPP6 ZNF7 MAEA FOXP1 NEUROD2 NUDT6 SRGAP2B DPPA4 SOCS2 PDK1 B3GAT2 CNNM2 TNFRSF13C GDPGP1 RP11-358L22.2 RP11-113I24.1 RP13-93L13.2 ZNF100 GMFB PIAS2 AC109486.1 TULP4 PLA2R1 SLC24A2 TFDP2
PDGFA FGF23 MRPS23 LRRC69 RP11-334E6.2 ITGAX AC004386.4 HSPA4 BTBD7P1 SENP7 ESRRB HS3ST3B1 EFR3B SEZ6 BROX SOX11 KANK1 RPS3AP46 ASB8 BCDIN3D CNKSR2 CHST5 NKX3-1 RPS14P4 BTBD9
UBE2D4 ZNF121 EMX2 GPR85 SPG7 SLC25A48 ORC6 SCAND2P MAST4 RGS12 TMEM144 KIAA1210 NAALADL2 BZW1 SLITRK4 IL5RA ZSWIM1 REX1BD RAD52 ATP5F1A PSMB9 MLLT3 RGS16 SFI1 PTGIR
MTND1P23 DCUN1D3 RP13-643D4.1 PAX5 NCALD LMO3 KCNJ2 RNF152 CYP46A1 GTF2H5 SENP2 CYP4F9P LYPD4 C2CD2L RP11-22C8.1 AC008914.1 CD47 RAD51C CHDH RILPL1 CTA-85E5.6 SCLY PRRT2 SAG RP3-455H14.1
EXPH5 ZBTB8B RP11-749H20.3 CPB1 PCDHA5 CNTLN SNRPBP1 UBTFL9 IRF2BPL MRPL40P1 TRIM72 AC073264.6 RAD54L2 RP4-569D19.5 LIPH EML6 MVP WNT3 PALS2 CEP43 ZC3H11D ERBB3 NHSL1 AC018634.9 TRIM53CP
